inorganic triphosphate phosphatase activity
Homo sapiens, Gene Ontology annotations

Catalysis of the reaction: H2O + inorganic triphosphate = diphosphate + phosphate.

Identifier: GO:0050355
Synonyms: tripolyphosphatase activity
Parent terms: is a pyrophosphatase activity
Aspect: molecular function
Evidence codes: IDA direct assay; IEA electronic annotation

Genes annotated directly (2):
- PRUNE1 (prune exopolyphosphatase 1): enables, IEA
- RNGTT (RNA guanylyltransferase and 5'-phosphatase): enables, IDA PMID:9473487
